Relations of Homo sapiens LSM10 in curated interaction databases, through Pathway Commons

LSM10 interacts with BMPR2 (HPRD) [PMID 15188402]; CASP4 (IntAct) [PMID 17353931]; CLNS1A (BioGRID) [PMID 16087681]; LSM11 (HPRD) [PMID 12975319]; LSM3 (BIND/IntAct/BioGRID/HPRD) [PMID 15231747, 16189514, 19060904, 33961781]; LSM6 (IntAct/BioGRID) [PMID 28514442, 33961781]; MIR10B (BioGRID) [PMID 28431233]; MIR128-1 (BioGRID) [PMID 28431233]; MIR20A (BioGRID) [PMID 28431233]; MIRLET7A1 (BioGRID) [PMID 28431233]; MOV10 (BioGRID) [PMID 22658674]; NXF1 (BioGRID) [PMID 22658674]; SLBP (BIND/HPRD) [PMID 10207079]; SMN1 (BioGRID/HPRD) [PMID 12975319, 16087681, 19928837]; SMN2 (BioGRID/HPRD) [PMID 12975319, 16087681, 19928837]; SNRPB (HPRD) [PMID 12975319]; SNRPD1 (HPRD) [PMID 12975319]; SNRPD3 (BioGRID) [PMID 33961781]; SNRPE (BioGRID) [PMID 33961781]; SNRPF (IntAct/BioGRID) [PMID 28514442, 33961781]; SNRPG (BioGRID) [PMID 28514442, 33961781]; SNRPGP15 (IntAct) [PMID 28514442]; TGS1 (IntAct/BioGRID) [PMID 26496610]; TOP3B (BioGRID) [PMID 35748872]; WDR77 (BioGRID) [PMID 28977470].
LSM10 interacts with ZNF473 (BioGRID) [PMID 11782445].
LSM10 is in a complex with LSM11 (IntAct/CORUM) [PMID 12975319, 14681455, 15526162, 31819999, 32029631]; SNRPB (IntAct/CORUM) [PMID 12975319, 14681455, 15526162, 31819999, 32029631]; SNRPD3 (IntAct/CORUM) [PMID 12975319, 14681455, 15526162, 31819999, 32029631]; SNRPE (IntAct/CORUM) [PMID 12975319, 14681455, 15526162, 31819999, 32029631]; SNRPF (IntAct/CORUM) [PMID 12975319, 14681455, 15526162, 31819999, 32029631]; SNRPG (IntAct/CORUM) [PMID 12975319, 14681455, 15526162, 31819999, 32029631].